Organism: Saccharomyces cerevisiae S288C
Source: Saccharomyces Genome Database phenotype annotations

Genes whose perturbation gives this phenotype (2):
- PRX1 (thioredoxin peroxidase PRX1): null, classical genetics, peroxynitrite accumulates in mitochondria PMID:20547232
- TRX3 (Trx3p): null, classical genetics, peroxynitrite accumulates in mitochondria PMID:20547232

Phenotype: chemical compound accumulation: increased (peroxynitrite)
Parent terms: is a chemical compound accumulation: increased
